Osteoblasts, Osteoclast
Mus musculus, singleCellBase

Subtypes: Osteoclast precursors
Papers: Stepwise cell fate decision pathways during osteoclastogenesis at single-cell resolution
Tissue: Osteoclast

Markers, PMID 33288951 (3):
Csf1r Cx3cr1 Tnfrsf11a
